Relations of Homo sapiens CENPU in MSigDB transcription factor motif sets, through Pathway Commons

CENPU has its expression controlled by STAT4; STAT5A.